Set: nci-h295 cell
Species: Homo sapiens
Database: Harmonizome dataset TISSUES Text-mining Tissue Protein Expression Evidence Scores
Description: Pluripotent adrenocortical carcinoma cell line. (BRENDA Tissue and Enzyme Source Ontology, BTO_0002587)
Set type: tissue
Association: protein-tissue associations from automated text-mining of biomedical literature
Measurement: association by text-mining

Genes (84):
- NPBWR1 (neuropeptides B and W receptor 1)
- NPW (neuropeptide W)
- NPB (neuropeptide B)
- SGCA (sarcoglycan alpha)
- KCNE1 (potassium voltage-gated channel subfamily E regulatory subunit 1)
- VIPR1 (vasoactive intestinal peptide receptor 1)
- AXIN2 (axin 2)
- CYP21A2 (cytochrome P450 family 21 subfamily A member 2)
- POMC (proopiomelanocortin)
- KCNQ1 (potassium voltage-gated channel subfamily Q member 1)
- CYP11B2 (cytochrome P450 family 11 subfamily B member 2)
- PSMC6 (proteasome 26S subunit, ATPase 6)
- CTNNB1 (catenin beta 1)
- SULT2A1 (sulfotransferase family 2A member 1)
- CYP17A1 (cytochrome P450 family 17 subfamily A member 1)
- HSD3B2 (hydroxy-delta-5-steroid dehydrogenase, 3 beta- and steroid delta-isomerase 2)
- HSD3B1 (hydroxy-delta-5-steroid dehydrogenase, 3 beta- and steroid delta-isomerase 1)
- PCNP (PEST proteolytic signal containing nuclear protein)
- CYP11B1 (cytochrome P450 family 11 subfamily B member 1)
- STAR (steroidogenic acute regulatory protein)
- IGF2 (insulin like growth factor 2)
- IGSF1 (immunoglobulin superfamily member 1)
- LEPR (leptin receptor)
- CYP11A1 (cytochrome P450 family 11 subfamily A member 1)
- LEP (leptin)
- TEN1 (TEN1 subunit of CST complex)
- MC2R (melanocortin 2 receptor)
- SOAT2 (sterol O-acyltransferase 2)
- TINF2 (TERF1 interacting nuclear factor 2)
- MAP2K6 (mitogen-activated protein kinase kinase 6)
- NNT (nicotinamide nucleotide transhydrogenase)
- C2 (complement C2)
- JAK2 (Janus kinase 2)
- IL13RA2 (interleukin 13 receptor subunit alpha 2)
- HMGA1 (high mobility group AT-hook 1)
- CAMK2B (calcium/calmodulin dependent protein kinase II beta)
- TMPRSS11D (transmembrane serine protease 11D)
- IGF1 (insulin like growth factor 1)
- IFITM3 (interferon induced transmembrane protein 3)
- CITED2 (Cbp/p300 interacting transactivator with ED-rich tail 2)
- CDKN1C (cyclin dependent kinase inhibitor 1C)
- NOTO (notochord homeobox)
- ATF1 (activating transcription factor 1)
- AKT1 (AKT serine/threonine kinase 1)
- PRKCA (protein kinase C alpha)
- UHRF1 (ubiquitin like with PHD and ring finger domains 1)
- SOAT1 (sterol O-acyltransferase 1)
- CCNE2 (cyclin E2)
- HHEX (hematopoietically expressed homeobox)
- IL1R2 (interleukin 1 receptor type 2)
- VIP (vasoactive intestinal peptide)
- HSD17B6 (hydroxysteroid 17-beta dehydrogenase 6)
- NR5A1 (nuclear receptor subfamily 5 group A member 1)
- KCNJ5 (potassium inwardly rectifying channel subfamily J member 5)
- CAMK2G (calcium/calmodulin dependent protein kinase II gamma)
- AGTR1 (angiotensin II receptor type 1)
- KCNK9 (potassium two pore domain channel subfamily K member 9)
- JUNB (JunB proto-oncogene, AP-1 transcription factor subunit)
- IFITM2 (interferon induced transmembrane protein 2)
- CDK2 (cyclin dependent kinase 2)
- IGFBP2 (insulin like growth factor binding protein 2)
- RAMP2 (receptor activity modifying protein 2)
- RAMP1 (receptor activity modifying protein 1)
- FKBP5 (FKBP prolyl isomerase 5)
- SLC32A1 (solute carrier family 32 member 1)
- YME1L1 (YME1 like 1 ATPase)
- NPR3 (natriuretic peptide receptor 3)
- ADM (adrenomedullin)
- CALCRL (calcitonin receptor like receptor)
- ACKR5 (atypical chemokine receptor 5)
- PRKAR1A (protein kinase cAMP-dependent type I regulatory subunit alpha)
- TXNRD2 (thioredoxin reductase 2)
- AXIN1 (axin 1)
- CEBPD (CCAAT enhancer binding protein delta)
- DNASE1 (deoxyribonuclease 1)
- CREM (cAMP responsive element modulator)
- ABCG1 (ATP binding cassette subfamily G member 1)
- PAX8 (paired box 8)
- GADD45A (growth arrest and DNA damage inducible alpha)
- MMP10 (matrix metallopeptidase 10)
- NR0B1 (nuclear receptor subfamily 0 group B member 1)
- HSD17B1P1 (hydroxysteroid 17-beta dehydrogenase 1 pseudogene 1)
- MECP2 (methyl-CpG binding protein 2)
- CCND2 (cyclin D2)
